Organism: Homo sapiens
Source: ChEA3 tissue library, brain
Content: genes co-expressed with the factor in samples of this tissue

Co-expressed genes (300):
PJA2, CLASP2, KIF5C, ANK2, MAP2, GRIA3, PSD3, SPTBN1, TRIM2, TMOD2, LSAMP, RAPGEF2, ZYG11B, SYT11, ARHGAP21, KIF1B, WDFY3, MYO5A, ARHGEF9, RTN4, SPTAN1, NRXN1, EPS15, AKAP11, NEGR1,
CHL1, SECISBP2L, SERINC1, ATP9A, LONRF2, AKT3, SLC7A14, DLG2, DDX6, ADGRB3, GRIA2, ARHGEF12, MAPK1, NTRK3, RALGAPA1, RAP2A, ATXN1, SORL1, NF1, EIF4A2, MACF1, HERC1, DCLK1, SCN2A, REPS2,
DNM3, DYNC1H1, PDE4DIP, BMPR2, FRRS1L, PPM1A, PREPL, SHC3, ATP6V1A, CPEB4, SORBS1, CDKL5, CNTN1, SGIP1, PTPRT, MYCBP2, NR2C2, ASTN1, SCN1A, GRIA1, RAB6A, PTPN4, NALCN, KIDINS220, STXBP5,
UBR3, ADAM22, VPS13C, FAM169A, VPS13D, TNIK, INPP4A, MRTFB, WDR47, KCNQ3, ARFGEF3, SLC4A10, KCNA2, RABGAP1L, DST, ATP8A1, HIVEP2, TNR, ZNF25, NBEA, FRMPD4, MBNL2, PEG3, CADM2, DOK6,
GABRA2, RUFY3, ADD3, GUCY1B1, PRKACB, PLPPR4, SPAG9, ARHGAP20, ST8SIA3, APC, BLTP1, SMARCA2, ZMYND11, CSRNP3, GLS, OXR1, DOCK3, CACNB4, PNMA2, NCKAP1, UNC13A, LANCL1, EXOC6B, GPRASP1, KCNQ5,
LRRTM2, CAMSAP2, BRAF, PRKAR1A, NECAP1, GLUD1, GDA, CTNNA2, GRM5, DNAJC6, FUT9, RIMS1, DOCK4, MATR3, DGKI, RGS7BP, TACC1, TAOK1, SV2B, BTBD1, ATP2B4, CALM1, UNC80, SPIRE1, SPARCL1,
RGPD6, C11orf87, MOAP1, NDUFS1, AFTPH, AK5, FRY, DMXL2, PIK3R1, PTPN11, SLC24A2, NUDT3, CLCN3, GPR179, SYT16, GABRB2, PRKCA, MAP3K5, MAPK10, OGA, TRIM23, CACNA2D1, SLC9A6, ARHGEF3, ARNT2,
EPB41L3, UNC13C, ARAP2, DLGAP1, STXBP5L, CPEB2, KCNB1, GAD2, PEX5L, NR1D2, SCN8A, PAK3, HPCAL4, ATP2B1, DOP1A, PRKCB, ARHGAP5, NAPB, SEPTIN7, DNAAF9, MYO9A, GPM6B, GABRG1, CCSAP, DIP2B,
ITPR1, CACNA1E, DOCK9, PPP2R2B, IPCEF1, RAB3C, MARF1, ZNF365, HLF, RB1CC1, NR3C2, GRIA4, KCNV1, SCD5, CLCN4, FEM1B, USP32, LDLRAD4, ZDHHC17, CLVS2, AKAP6, PRUNE2, NTRK2, FAM168A, HECW2,
LRRC7, LYST, AJAP1, TMEM170B, GUCY1A2, DDX17, LMO3, PCNX1, CTNND2, LRP4, MTURN, SCRN1, SMG1, KCNMA1, TMEM132B, HECTD4, CHD6, LRP1B, MYORG, CPE, PI4KA, RAPGEF5, NSG2, ARHGAP32, HCN1,
GRIN2A, RAB11FIP4, BIRC6, MCF2L2, ACSL3, GPR158, CCDC88A, GPM6A, SPTBN2, MEF2C, ATRN, ENC1, ATP8A2, GPD2, GAS7, CREG2, LNX1, SEZ6L, KALRN, ERICH3, KCNH1, PPP1R9A, DTNA, SEPTIN3, RAPGEF4,
ASH1L, CDS2, CYLD, DYNC1LI2, SCHIP1, UHMK1, GRIN2B, LMBRD2, PCDH9, CPEB3, ABAT, RORB, NECAB1, ARHGAP26, PAFAH1B1, PPFIA2, NSF, STEAP2, ZNF483, GABRA1, SLC4A4, CYRIA, ADCYAP1R1, KIAA1549L, KBTBD11

Transcription factor: RBSN (rabenosyn, RAB effector)
